# Transient Ischemic Attack

Organism: Homo sapiens
Source: Harmonizome dataset DisGeNET Gene-Disease Associations
Set type: disease
Association: gene-disease associations curated from genetic association studies
Measurement: genetic association by data aggregation from genome-wide association and other genetic association studies

Brief reversible episodes of focal, nonconvulsive ischemic dysfunction of the brain having a duration of less than 24 hours, and usually less than one hour, caused by transient thrombotic or embolic blood vessel occlusion or stenosis. Events may be classified by arterial distribution, temporal pattern, or etiology (e.g., embolic vs. thrombotic). (From Adams et al., Principles of Neurology, 6th ed, pp814-6) (Experimental Factor Ontology, EFO_0003764)

Genes (336):
FCN1 HABP2 PIK3CA GATA3 LEP GLRX MCFD2 NEFH HSPA1B STAT3 F5 HNRNPA2B1 SH2B3 CREB1 PIGA GJB6 GZMB MPL HRH2 SON UCP2 C1orf52 SERPINF1 CRP BNIP3
CADM2 TGFBR1 TNFRSF1B C3 IKBKB MFF BAD SNCAIP VWF MDM2 SOD1 CRELD1 PLAU MAP2K4 ASL NLRP3 ACTB MBP FBN1 FOXO3 ZMPSTE24 CAV1 OPA1 KRAS RET
TERT LMNA MMP9 SELENBP1 CADM1 THPO CAB39 FMR1 PLAT BSG ENG PPP1R9A AGT APOB PRKG1 CASP9 HAVCR2 ATF2 IMMP2L SRP54 GJA1 PDE4D HTRA1 MT2A GABPA
GHSR SLC12A2 SIN3A BECN1 TTR IGF1 WNK1 MSC NMNAT1 PTGS2 CDK5 SMAD4 SMPD3 CASP7 MT1A PTPN5 PLA2G7 DENND11 HSPB1 IGFBP3 MAP6 MBD1 BBC3 IL1B SERPINF2
TNFRSF1A ANK2 H2AX PTEN GDF2 MADD EED SLC17A6 BEX3 SMARCAL1 BCL2 ITGB3 TGFBR2 ADAMTS1 ABCD2 BDNF RACK1 EPO DUSP16 CEBPA NR4A3 GIP SELP PON3 GATA6
HMOX2 TRPC6 SLC6A1 MARCHF3 THBS1 CAT DAXX CCR5 ADAMTS4 MBD2 SLC4A1 MAT2A PROC PARP1 HDAC2 FABP2 TXN2 SHBG PPP1R15A TGFB3 MAP4K1 BCL2L2 GCG TSPAN33 BRCA1
NR2F2 JAK2 CCNH GRINA CHKA ERCC6 XRCC1 CALB1 KCNK2 WNK4 HSPA1A MC4R MAP1LC3A ELN TIA1 NF1 NOTCH3 ELANE PDCD11 PCSK1 PER2 ITGA2B PTAFR TIAL1 ADAMTS13
CX3CR1 DUSP1 FOXE3 MTHFR CXCL12 NEFM CALR CCR6 ITPR1 MMP1 PAX6 TGFB2 NOS3 GSK3B PCNA LTBP1 PCSK9 KCNJ10 CCL2 LOX GSR NFKB1 AVP VEGFA ALB
MAP3K5 LRRC4 CRYGD SERPIND1 ACTG1 RPS6 CBX5 ADORA1 TLR4 AIFM1 MYBPC3 HTRA2 SLC17A7 CASP3 PIK3CG GPX3 PBK MFAP5 NOS1 F3 IL10 WASF1 GP1BA SULT1E1 ACE
BAX OGG1 KCNK10 SIRT6 TGFBR3 ACTA2 APOE CCHCR1 NSF COL3A1 ACVRL1 ANK1 TET2 PPARG IL6 RRAD ENTPD1 NQO1 TRPM2 EDN1 SELL SGK1 OLR1 NAMPT F2
AQP4 HDAC1 SPP1 PAWR AGER HIF1A CCL20 CD74 CASP8 DBN1 MFN2 OPTN PIK3CB CX3CL1 LTC4S F11R GLA PRL NGFR ADARB1 ELK1 WNK2 S100A12 FGFR1 MYLK
CYCS MECP2 EIF2S1 GOT1 HSPA5 DFFB CYBB RAPGEF5 CREM PAPPA ANGPTL6 MYH11 TP53 CAMK2A BACE1 MBD3 NEFL CBL TCF7L2 SERPINE1 MYB ATP5F1B NFE2L2 HSF1 PIK3CD
HSPA8 SLC1A1 ICAM1 MT3 NDRG2 ESR2 NRXN1 TNF SLC17A8 LPAR1 SOD2 THBD HSPA2 DHCR24 FAS IL1RN KDM1A ABCD3 F10 ILK HTT MMP2 PTN CYP2C19 ESR1
MMP12 EP300 HNRNPAB G6PD NGB JMJD6 SMAD3 PTGER4 CTSB GATA4 ABCB1

Link: https://www.disgenet.org/browser/0/1/0/C0007787
